microRNA set: retrotransposon silencing (GO:0010526)
Species: Mus musculus
Database: miEAA, GO Annotations indirect mature

microRNAs (1):
mmu-miR-15a-5p
